Organism: Mus musculus
Source: MSigDB 2026.2.Mm, GO biological process

Members (20):
Abhd2, Abhd3, Acad9, Acadm, Acot7, Ces1a, Ces1e, Ces1f, Crat, Crot, Cyp4a10, Cyp4a12a, Cyp4a12b, Cyp4a14, Cyp4a29, Cyp4a30b, Cyp4a31, Cyp4a32, Olah, Oxsm

Gene set: GOBP_MEDIUM_CHAIN_FATTY_ACID_METABOLIC_PROCESS
medium-chain fatty acid metabolic process
Exact source: GO:0051791
